# EBF4 (EBF transcription factor 4)

Organism: Homo sapiens
Source: ChEA3 tissue library, colon
Content: genes co-expressed with the factor in samples of this tissue

Co-expressed genes (300):
DMPK, GRIK3, GRIK5, CCDC102A, RAMP1, CTSF, CD81, TCEA2, PSD, ARHGEF25, TGFB1I1, ABL1, BOC, MAP3K10, PTH1R, SLC26A10P, CAND2, CACNA1H, MAP7D1, PDLIM7, PPP1R12C, BEND5, SEMA4C, SCMH1, FXYD6,
SNTA1, ITGA7, MAPK4, SLC5A7, EIF2B4, FHL1, AC002310.11, ADAMTS8, CCDC136, SMTN, CDO1, ZBTB47, FGFR1, RTL5, AOC3, SYN1, PRPH, DNAJB5, DTX3, KLHL5, SOBP, ANO2, SHANK3, PDE1A, C7,
RASGEF1C, DES, MTSS2, NRXN2, GDF10, STON1-GTF2A1L, COX7A1, PPP1R14A, APBB1, SCNN1D, YBX3, AL049829.1, OLFM2, ATN1, PLXNB3, HTRA1, KCTD15, OLFML2B, DIP2C, ADAM33, PPP3CB, PDZRN3, RBFOX3, TCEAL7, FBLN1,
CHRDL1, CASQ1, ADCYAP1R1, FAM13C, NINL, ADGRB3, SPEG, GAP43, PKIG, ARHGEF17, JAM3, GRIP1, NTN1, KRABD3, KCNH2, CUEDC2, EVI5L, MTCL3, ZNF358, NPTX1, TNNT3, FLNC, GNAO1, MPP2, SSC5D,
CPQ, CES1P1, CASC3, PALM, NPTXR, COL6A1, COL6A2, ADCY5, LRCH2, DPYSL3, LRRC23, FAM149A, RAP1A, QKI, DLG4, SFTPD, FGD1, RAB11FIP3, EPHA3, SLC35F1, LIMS2, MEIS3, PHC1, CPXM2, OLFML2A,
PTPRS, ELFN1, NCAM1, DNAAF9, INMT-MINDY4, AC002985.3, ZNF853, PTPRN, DIXDC1, PHOX2A, THPO, SLN, RNF112, C14orf132, MYL6, PCGF2, PRELP, CHURC1-FNTB, ELAVL4, RP11-15K19.2, PRDM6, NYAP1, RAB3IL1, RP11-169K16.8, ANGPTL5,
CADM4, PNLIPRP3, PTOV1, RP11-497J7.2, RP11-40G16.1, OLFM3, CTD-2026G22.1, GKAP1, EFS, ZCCHC24, RBAK-RBAKDN, DRC1, RARRES2, NPR1, PDZD4, CIDEA, LONRF2, GLIS2, CHRD, CSDC2, IRX6, MRGPRF, RAB23, SAT2, ART5,
RBPMS, CALD1, CCDC178, CDC27P2, POU6F1, KCNIP3, LTBP3, SMPX, ENOX1, CASTOR1, PLAAT5, SORCS2, DPP6, ZEB1, KANK2, NRG2, CAP2, DRP2, PPP1R3F, MYH11, RP3-369A17.6, HFM1, MAP3K6, RBPMS2, LVRN,
IL11RA, TBC1D1, CCDC69, BEX1, CTIF, MARK4, BAG2, SCN4A, IRAG1, TMOD1, ACTR1A, ROR2, LRIG1, DUSP26, CDON, ASIP, RPS16, TACR2, GALNT17, CYP2T1P, NRBP1, PBX3, HSPB8, REEP2, MYL9,
DCLK2, PTPRA, DRC11, MARCHF10, CIRBP, CTD-2510F5.6, CDH19, MAB21L2, PLPP7, SMIM43, CHRDL2, FNDC4, GEM, ACTA2, FUZ, CTNND2, PARD6A, PCDHGC3, CBX7, HLF, NACAD, TAC1, SMO, NPAS4, MAP6,
NSMCE1, BST2, ZMYM3, STX1B, ZNF833P, KLHDC8B, TAGLN, COPZ2, FXYD6-FXYD2, CTD-2616J11.11, FLNA, OBSL1, TNS1, ZNF423, INPPL1, ISLR, OSMR, ZDHHC1, GALNT15, CAMK2B, LDB1, LDB3, SHC2, KIF5A, TMEM255A,
VPS37D, GPRASP2, HOXD3, ARVCF, ST3GAL3, CIC, NLGN2, EBF3, SLC8A2, DZIP1, ARHGAP6, ZNF512B, P3H3, PTPRZ1, PDZRN4, TOR1AIP1, ENKD1, MGP, NDN, TMTC1, SEMA6C, SIX5, ADAMTS10, SYNGR3, DLGAP3
